Gene list: MP_SHORT_SCAPULA
Species: Mus musculus
Database: MSigDB 2026.2.Mm, Mammalian Phenotype Ontology
Description: reduced length of either or both of the large, flat bones of the back part of the shoulder
Exact source: MP:0004340

Members (7):
Npr2 Hapln1 Bpnt2 Zeb1 Ihh Nabp2 Pds5b
